Organism: Drosophila melanogaster
Source: FlyBase phenotype annotations (phenotypic class, or the anatomical structure affected)

Genes whose perturbation gives this phenotype (69):
- aop (anterior open): aop<e2d> PMID:8575295; aop<ACT.GMR> PMID:10655223
- aos (argos): aos<p1> PMID:9806926; aos<Δ7> (somatic clone) PMID:11245584
- Apc (APC-like): Apc<Q8> PMID:9657150
- ato (atonal): ato<G4> (somatic clone) PMID:19342580; ato<1> PMID:12950631; ato<1> PMID:10725244
- ben (bendless): ben<1> PMID:8182464
- bif (bifocal): bif<R47> PMID:12467587
- br (broad): br<npr-3> (somatic clone, increased number) PMID:11092806; br<5> (somatic clone, increased number) PMID:11092806
- bun (bunched): bun<rI043> PMID:7555710
- bur (burgundy): bur<k07130> PMID:16322525; bur<e10> PMID:16322525
- CadN (Cadherin-N): CadN<405> (somatic clone) PMID:11395005; CadN<M19> (larval stage, somatic clone) PMID:31175213
- caps (capricious): caps<Del1> PMID:24386266; caps<C18fs> (somatic clone) PMID:16423695; caps<C28fs> PMID:24386266
- Cds (CDP-diacylglycerol synthase): Cds<1> PMID:7816135
- CG13392 (uncharacterized protein): Tmem126<17-1362>; Tmem126<39-565>
- CG2926 (uncharacterized protein): CG2926<HK251>
- cno (canoe): cno<mis1> PMID:10639730
- crb (crumbs): crb<11A22> (somatic clone - tissue specific) PMID:34097697; crb<ΔFBM> (somatic clone - tissue specific) PMID:34097697
- dac (dachshund): dac<P> PMID:7821215; dac<1> PMID:7821215
- Delta (delta): Delta<RevF10> (somatic clone) PMID:15469967; Delta<RevF10> (somatic clone) PMID:11463374; Delta<RevF10> PMID:9655811; 3 more
- dock (dreadlocks): dock<W362>
- ed (echinoid): ed<4.4> (somatic clone, increased number) PMID:12835388; ed<k01102> (somatic clone, increased number) PMID:12835389; ed<6.1> (somatic clone, increased number) PMID:12835388; 2 more
- Egfr (Epidermal growth factor receptor): Egfr<f2> (somatic clone) PMID:11301250; Egfr<top-18A> (somatic clone) PMID:11245584; Egfr<f2> (precursor, somatic clone) PMID:9768358
- eql (equatorial-less): eql<2> (somatic clone) PMID:7796535; eql<2> PMID:7796535
- esc (extra sexcombs): esc<ΔGH> (somatic clone) PMID:9343430
- Fas2 (Fasciclin 2): Fas2<EB112> (somatic clone, third instar larval stage) PMID:19141676
- fzr (fizzy-related): fzr<x-3> PMID:8885197
- gogo (golden goal): gogo<D869> (somatic clone) PMID:18341990
- Gp150 (Gp150): Gp150<k11120b> (cell autonomous, somatic clone) PMID:12756167
- Gycalpha99B (Guanylyl cyclase alpha-subunit at 99B): Gycα99B<1> PMID:11567060
- hbs (hibris): hbs<361> PMID:33052948; hbs<66> (somatic clone) PMID:33052948; hbs<a69> PMID:33052948
- hh (hedgehog): hh<bar3> PMID:10790333
- hts (hu li tai shao): hts<null> (somatic clone) PMID:21128303; hts<GMR.Add1> PMID:21128303
- Khc (Kinesin heavy chain): Khc<KB261>
- klar (klarsicht): klar<marb-CD4> PMID:7956836
- Med (Medea): Med<DX164>
- Met (Methoprene-tolerant): Met<27> (prepupal stage) PMID:20181742
- milt (milton): milt<AM472>
- Moe (Moesin): Moe<G0323> (third instar larval stage) PMID:23544124; Moe<G0323> (somatic clone, third instar larval stage) PMID:23544124
- msi (musashi): msi<DR563>
- N (Notch): N<l1N-ts1> (increased number, wandering third instar larval stage, temperature conditional) PMID:16145661; N<spl-1> (somatic clone) PMID:12756168; N<Co> (somatic clone) PMID:11267869; 6 more
- Nct (Nicastrin): Nct<ST1> (somatic clone, increased number, wandering third instar larval stage) PMID:16145661; Nct<ST2> (somatic clone, increased number, wandering third instar larval stage) PMID:16145661; Nct<ST3> (somatic clone, increased number, wandering third instar larval stage) PMID:16145661
- PlexA (Plexin A): PlexA<MB09499> (P-stage) PMID:38738602; PlexA<22> (P-stage) PMID:38738602
- Raf (Raf oncogene): Raf<11> (somatic clone, increased number) PMID:11245584
- Rap1 (Rap1 GTPase): Rap1<rvB3> (somatic clone, increased number) PMID:22355117; Rap1<R-1> PMID:1934069
- Ras85D (Ras oncogene at 85D): Ras85D<ΔC40B> (somatic clone, increased number) PMID:11245584
- rdgA (retinal degeneration A): rdgA<2> PMID:139462; rdgA<4> PMID:139462; rdgA<1> PMID:139462; 1 more
- rdgB (retinal degeneration B): rdgB<7> PMID:139462; rdgB<5> PMID:139462
- rho (rhomboid): rho<7M43> PMID:19261861
- rno (rhinoceros): rno<3> (somatic clone, third instar larval stage) PMID:19744473; rno<1> (somatic clone, third instar larval stage) PMID:19744473
- ro (rough): ro<x63> (increased number) PMID:12835388; ro<x63> (ectopic) PMID:9012533
- robo3 (roundabout 3): robo3<3> PMID:21490297
- rux (roughex): rux<8> PMID:8020091
- sca (scabrous): sca<OB7> (somatic clone) PMID:12756167; sca<BP2> (increased number) PMID:11214322; sca<BP2> (increased number) PMID:12835388; 3 more
- SdhA (Succinate dehydrogenase, subunit A (flavoprotein)): SdhA<LA374>
- sens (senseless): sens<E2> (somatic clone) PMID:14711872; sens<E2> (pupal stage, somatic clone) PMID:31175213; sens<E2> (larval stage, somatic clone) PMID:31175213
- seq (sequoia): seq<SH1898> (adult stage, somatic clone) PMID:18978776; seq<22> (adult stage, somatic clone) PMID:18978776; seq<6> (adult stage, somatic clone) PMID:18978776; 1 more
- sev (sevenless): sev<14> PMID:33052948; sev<1> PMID:7796535; sev<1> PMID:1495974
- smo (smoothened): smo<3> (precursor) PMID:10225994; smo<3> (somatic clone) PMID:12954721
- Smox (Smad on X): Smox<MB388> PMID:16951053
- Sos (Son of sevenless): Sos<34Ea-7> PMID:1846090; Sos<ex63> PMID:1846090; Sos<x122> PMID:1846090
- spi (spitz): spi<2> (somatic clone) PMID:9845371; spi<SC2> PMID:7833285; spi<1> PMID:7833285; 1 more
- stan (starry night): stan<E59> (somatic clone) PMID:21317905; stan<E86> (somatic clone) PMID:21317905; stan<KS164>; 1 more
- Su(H) (Suppressor of Hairless): Su(H)<del47> (ectopic, somatic clone) PMID:12954721; Su(H)<del47> (somatic clone) PMID:12954721; Su(H)<8> (cell autonomous, ectopic, somatic clone) PMID:9655811
- svp (seven up): svp<1> (ectopic, somatic clone) PMID:18199577
- ThrRS (Threonyl-tRNA synthetase): ThrRS<41-252>
- tutl (turtle): tutl<01085> (somatic clone) PMID:19906964
- Usp5 (Ubiquitin specific protease 5): Usp5<9> (somatic clone - Minute background) PMID:24643212
- Vps4 (Vacuolar protein sorting 4): Vps4<3B1> (somatic clone, third instar larval stage) PMID:25790850
- wgn (wengen): wgn<22> (third instar larval stage) PMID:23544124; wgn<22> (somatic clone, third instar larval stage) PMID:23544124
- Wnt10 (Wnt oncogene analog 10): Wnt10<1F> (P-stage) PMID:33113378

Further genes annotated to more specific terms (12):
- wts (warts)
- BEAF-32 (Boundary element-associated factor of 32kD)
- sav (salvador)
- ss (spineless)
- ttk (tramtrack)
- NetB (Netrin-B)
- msk (moleskin)
- melt (melted)
- amos (absent MD neurons and olfactory sensilla)
- fra (frazzled)
- hpo (hippo)
- oc (ocelliless)

Phenotype: photoreceptor cell R8
Inner photoreceptor cell of the ommatidium whose rhabdomere is located proximally, directly below that of R7 (Wernet and Desplan, 2004). It has a single axon that extends through a single column of the lamina without making synapses and crosses the first optic chiasm to reach the medulla (Fischbach and Dittrich, 1989). It forms reciprocal inhibitory histaminergic synapses with the R8 photoreceptor of the same optic column (Schnaitmann et al., 2018), with a large proportion in the first optic chiasm (Kind et al., 2021). It is also cholinergic (Davis et al., 2020).
Identifier: FBbt:00004227
Synonyms: lamina receptor cell R8; R8
Parent terms: is a inner photoreceptor cell; is a adult cholinergic neuron
Child terms with annotated genes: rhabdomere R8 (7); photoreceptor cell R8 stalk (2); photoreceptor cell R8 of yellow ommatidium (7); photoreceptor cell R8 of pale ommatidium (8)
